Gene group: ROCO family (ROCO)
Species: Homo sapiens
Database: HGNC gene groups
Description: The Roco proteins form a group of the Ras/GTPase superfamily and is defined by the presence of a pair of domains, known as 'Roc' for 'Ras of complex proteins' and succeeded by a 300–400-amino-acid-long domain, termed COR (C-terminal of Roc), of unknown function. This pair of domains is found in complex, multi-domain proteins together with other domains, including leucine-rich repeats (LRRs), ankyrin repeats, WD40 repeats, kinase domains, RasGEF and RhoGAP domains. Proteins with Roc/COR are present in prokaryotes, Dictyostelium, plants and metazoa. References: PMID:14654223, PMID:19152505.
Identifier: HGNC group 1421
Parent terms: subgroup of GTPases

Members (4):
DAPK1, LRRK1, LRRK2, MFHAS1
